SELENOM (Homo sapiens): relations recorded in MSigDB transcription factor motif sets

SELENOM has its expression controlled by ATF4; HIF1A; HNF4A; MAZ; NR2F2; TAL1; TCF3; TCF4; YY1.